Hepatitis B virus Large envelope protein (HBV S)
Therapeutic Target Database, clinical trial target

Gene: HBV S
Synonyms: Major surface antigen; Large surface protein; Large envelope protein; Large S protein; LHB; L-HBsAg; L glycoprotein
Class: Orthohepadnavirus major surface antigen
Function: The large envelope protein exists in two topological conformations, one which is termed 'external' or Le-HBsAg and the other 'internal' or Li-HBsAg. In its external conformation the protein attaches the virus to cell receptors and thereby initiating infection. This interaction determines the species specificity and liver tropism. This attachment induces virion internalization predominantly through caveolin-mediated endocytosis. The large envelope protein also assures fusion between virion membrane and endosomal membrane. In its internal conformation the protein plays a role in virion morphogenesis and mediates the contact with the nucleocapsid like a matrix protein.

Drugs by highest clinical status
Approved: Nabi-HB (modulator)
Phase 3: NASVAC
